Aspergillus luchuensis IFO 4308: curated Gene Ontology annotations
Source: UniProt-GOA
Evidence codes: EXP inferred from experiment; IDA direct assay; ISS sequence or structural similarity

NADPH-hemoprotein reductase activity (molecular function, GO:0003958)
- CYP505E5 (Self-sufficient cytochrome P450 monooxygenase CYP505E5): enables, EXP PMID:36607403

alpha-L-arabinofuranosidase activity (molecular function, GO:0046556)
- abfB (Alpha-L-arabinofuranosidase B): enables, IDA PMID:16233515
- abfA (Alpha-L-arabinofuranosidase A): enables, IDA PMID:16233515

arylacetonitrilase activity (molecular function, GO:0047428)
- nit2 (Arylacetonitrilase): enables, EXP PMID:26521240

beta-glucosidase activity (molecular function, GO:0008422)
- bglA (Beta-glucosidase A): enables, EXP PMID:10584016

nitrilase activity (molecular function, GO:0000257)
- nit2: enables, EXP PMID:26521240
- nit1 (Aromatic nitrilase): enables, EXP PMID:26521240

oxidoreductase activity, acting on paired donors, with incorporation or reduction of molecular oxygen, reduced flavin or flavoprotein as one donor, and incorporation of one atom of oxygen (molecular function, GO:0016712)
- CYP505E5: enables, EXP PMID:36607403

polygalacturonase activity (molecular function, GO:0004650)
- pgaII (Probable endopolygalacturonase II): enables, ISS
- pgaA (Probable endopolygalacturonase A): enables, ISS

extracellular region (cellular component, GO:0005576)
- eglD (AA9 family lytic polysaccharide monooxygenase A): located in, ISS
- pgaII: located in, ISS
- abfB: located in, IDA PMID:16233515
- pgaA: located in, ISS
- abfA: located in, IDA PMID:16233515

arabinose metabolic process (biological process, GO:0019566)
- abfB: involved in, IDA PMID:16233515
- abfA: involved in, IDA PMID:16233515

pectin catabolic process (biological process, GO:0045490)
- pgaII: involved in, ISS
- pgaA: involved in, ISS
